Organism: Homo sapiens
Source: DGIdb

Targets (4):
- ADCY1 (adenylate cyclase 1): DTC
- ADCY2 (adenylate cyclase 2): DTC
- ADCY5 (adenylate cyclase 5): DTC
- ADCY9 (adenylate cyclase 9): DTC

Compound: NSC-270718
